Relations of Homo sapiens PLAC8L1 in curated interaction databases, through Pathway Commons

PLAC8L1 interacts with A2ML1 (BioGRID) [PMID 33961781]; ACP3 (BioGRID) [PMID 33961781]; CCT3 (BioGRID) [PMID 33961781]; CCT4 (BioGRID) [PMID 33961781]; CCT6A (BioGRID) [PMID 33961781]; CCT6B (BioGRID) [PMID 33961781]; CCT7 (BioGRID) [PMID 33961781]; CLTCL1 (BioGRID) [PMID 33961781]; DLG1 (IntAct) [PMID 24550280]; PDCL (BioGRID) [PMID 33961781]; PDCL3 (BioGRID) [PMID 33961781]; POF1B (BioGRID) [PMID 33961781]; PTPRD (BioGRID) [PMID 33961781]; S100A7 (BioGRID) [PMID 33961781]; SERPINB3 (BioGRID) [PMID 33961781]; SERPINB4 (BioGRID) [PMID 33961781]; TCP1 (BioGRID) [PMID 33961781]; ZDHHC13 (BioGRID) [PMID 33961781]; ZDHHC17 (BioGRID) [PMID 33961781].